Gene set: Pregnenolone biosynthesis
Species: Homo sapiens
Database: Harmonizome dataset Reactome Pathways 2024
Link: https://reactome.org/PathwayBrowser/#/R-HSA-196108
Set type: pathway
Association: protein-pathway associations from curated pathways
Measurement: association by literature curation

Genes (12):
STAR, FDXR, STARD3NL, STARD3, TSPOAP1, AKR1B1, STARD6, STARD4, CYP11A1, TSPO, FDX2, FDX1
